AP4E1 (Homo sapiens): relations recorded in MSigDB transcription factor motif sets

AP4E1 has its expression controlled by ELK1; GABPA; GABPB2; STAT4; STAT5A.